KRTAP3-3 (Homo sapiens): relations recorded in curated interaction databases

KRTAP3-3 interacts with ALDH3B1 (IntAct/BioGRID) [PMID 32296183]; ANAPC11 (IntAct/BioGRID) [PMID 32296183]; ARID5A (IntAct/BioGRID) [PMID 32296183]; ATG9A (IntAct/BioGRID) [PMID 32296183]; BEX2 (IntAct/BioGRID) [PMID 32296183]; CELF5 (IntAct/BioGRID) [PMID 32296183]; CERCAM (IntAct/BioGRID) [PMID 32296183]; CIMAP1B (IntAct/BioGRID) [PMID 32296183]; CTSZ (IntAct/BioGRID) [PMID 32296183]; CYSRT1 (IntAct/BioGRID) [PMID 32296183]; DCANP1 (IntAct/BioGRID) [PMID 32296183]; DCDC2B (IntAct/BioGRID) [PMID 32296183]; DDX24 (BioGRID) [PMID 35864588]; DMRT3 (IntAct/BioGRID) [PMID 32296183]; DOCK2 (IntAct/BioGRID) [PMID 32296183]; ERMAP (IntAct/BioGRID) [PMID 32296183]; FADS6 (IntAct/BioGRID) [PMID 32296183]; FAM168A (IntAct/BioGRID) [PMID 32296183]; FARS2 (IntAct/BioGRID) [PMID 32296183]; FOXC2 (IntAct/BioGRID) [PMID 32296183]; FOXH1 (IntAct/BioGRID) [PMID 32296183]; FOXP3 (IntAct/BioGRID) [PMID 32296183]; GNE (IntAct/BioGRID) [PMID 32296183]; GPS2 (IntAct/BioGRID) [PMID 32296183]; GSTP1 (IntAct/BioGRID) [PMID 32296183].
KRTAP3-3 interacts with GUCD1 (IntAct/BioGRID) [PMID 32296183]; HOXA1 (IntAct/BioGRID) [PMID 32296183]; HR (IntAct/BioGRID) [PMID 32296183]; HYPK (BioGRID) [PMID 32296183]; KLHL38 (IntAct/BioGRID) [PMID 32296183]; KRT83 (IntAct/BioGRID) [PMID 32296183]; KRTAP10-1 (BioGRID) [PMID 32296183]; KRTAP12-3 (IntAct/BioGRID) [PMID 32296183]; KRTAP12-4 (IntAct/BioGRID) [PMID 32296183]; KRTAP13-2 (IntAct/BioGRID) [PMID 32296183]; KRTAP15-1 (IntAct/BioGRID) [PMID 32296183]; KRTAP19-2 (IntAct/BioGRID) [PMID 32296183]; KRTAP19-7 (IntAct/BioGRID) [PMID 32296183]; KRTAP4-11 (IntAct/BioGRID) [PMID 32296183]; KRTAP4-2 (IntAct/BioGRID) [PMID 32296183]; KRTAP5-6 (IntAct/BioGRID) [PMID 32296183]; KRTAP6-2 (IntAct/BioGRID) [PMID 32296183]; KRTAP9-3 (IntAct/BioGRID) [PMID 32296183]; KRTAP9-8 (IntAct/BioGRID) [PMID 32296183]; LASP1 (IntAct/BioGRID) [PMID 32296183]; LCE1F (IntAct/BioGRID) [PMID 32296183]; LCE2B (IntAct/BioGRID) [PMID 32296183]; LCE3A (IntAct/BioGRID) [PMID 32296183]; LCE3C (IntAct/BioGRID) [PMID 25416956]; LCE3D (IntAct/BioGRID) [PMID 32296183].
KRTAP3-3 interacts with LCE3E (IntAct/BioGRID) [PMID 32296183]; LCE4A (IntAct/BioGRID) [PMID 32296183]; LONRF1 (IntAct/BioGRID) [PMID 32296183]; LRRN4 (IntAct/BioGRID) [PMID 32296183]; MCM2 (BioGRID) [PMID 25963833]; MGAT5B (BioGRID) [PMID 32296183]; MRPL23 (IntAct/BioGRID) [PMID 32296183]; MXD3 (IntAct/BioGRID) [PMID 32296183]; NR1D2 (IntAct/BioGRID) [PMID 32296183]; NTAQ1 (IntAct/BioGRID) [PMID 32296183]; NUFIP2 (IntAct/BioGRID) [PMID 25416956]; OLIG3 (IntAct/BioGRID) [PMID 32296183]; OTX1 (IntAct/BioGRID) [PMID 25416956, 32296183]; P2RY6 (IntAct/BioGRID) [PMID 32296183]; PATZ1 (IntAct/BioGRID) [PMID 32296183]; PHLDA1 (BioGRID) [PMID 32296183]; PITX1 (IntAct/BioGRID) [PMID 32296183]; PITX2 (IntAct/BioGRID) [PMID 32296183]; PLSCR3 (IntAct/BioGRID) [PMID 32296183]; PLSCR4 (IntAct/BioGRID) [PMID 32296183]; PRKAB2 (IntAct/BioGRID) [PMID 32296183]; PVR (IntAct/BioGRID) [PMID 32296183]; SHISA6 (IntAct/BioGRID) [PMID 32296183]; SMARCC1 (IntAct/BioGRID) [PMID 32296183]; SSC4D (BioGRID) [PMID 32296183].
KRTAP3-3 interacts with TNFRSF12A (IntAct/BioGRID) [PMID 32296183]; VENTX (IntAct/BioGRID) [PMID 32296183]; VGLL3 (IntAct/BioGRID) [PMID 32296183]; YPEL3 (BioGRID) [PMID 32296183]; ZNF503 (IntAct/BioGRID) [PMID 32296183].